increased anterior commissure size
Mus musculus, Mouse Genome Informatics, Mammalian Phenotype annotations of single-gene genotypes

enlarged round bundle of nerve fibers that crosses the midline of the brain near the anterior limit of the third ventricle

Identifier: MP:0008228
Synonyms: enlarged anterior commissure; increased size of Ac; increased size of anterior commissure; increased size of commissura anterior; increased size of commissure anterior
Parent terms: is a abnormal anterior commissure morphology

Genes whose perturbation gives this phenotype (4):
- Ephb1 (Eph receptor B1): Ephb1<tm1Dgen>/Ephb1<tm1Dgen> PMID:24997765
- Fezf2 (Fez family zinc finger 2): Fezf2<tm1Hibi>/Fezf2<tm1Hibi> PMID:24997765
- Magee2 (MAGE family member E2): Magee2<em1(IMPC)Wtsi>/Y PMID:34464968
- Sema3b (sema domain, immunoglobulin domain (Ig), short basic domain, secreted, (semaphorin) 3B): Sema3b<tm1Cast>/Sema3b<tm1Cast> PMID:16202709; Sema3b<tm1Cast>/Sema3b<+> PMID:16202709
